Organism: Danio rerio
Source: FishEnrichr library GO Molecular Function 2018
Set type: genes annotated to a Gene Ontology molecular function

Genes (24):
kcnj10a kcnj11 kcnj11l kcnj12a kcnj12b kcnj13 kcnj14 kcnj15 kcnj16a kcnj19a kcnj19b kcnj1a kcnj1b kcnj21 kcnj2a kcnj2b kcnj3a kcnj3b kcnj5 kcnj6 kcnj8 kcnj9 LOC103909814 si:ch211-113j13

Gene set: inward rectifier potassium channel activity (GO:0005242)
